# ZNF256 (zinc finger protein 256)

Organism: Homo sapiens
Source: ChEA3 tissue library, innate immunity
Content: genes co-expressed with the factor in samples of this tissue

Co-expressed genes (300):
ZNF416 TNFRSF17 RPL12P33 LCN10 ZNF551 DNAJC19P9 TRBJ2-3 ZNF671 RPS12 PHF5A HTR3A FCRL4 AC005480.1 RPS15AP24 RPL10AP3 IGLV5-37 HSF5 SNRPEP2 IGLV4-3 IGKV1-5 IGKV1D-39 RPL39 CR2 RPS15AP40 STAMBPL1
KLK1 GPR15 ZNF222 IGLV7-43 PPIAP22 PPIAP11 ADSL BTLA RPS28P7 RPS18 RPS15AP38 RPS5 RPL9P8 RP3-469D22.1 AC009120.8 RP11-586D5.3 CYP2J2 IGHV4-4 RP11-546B8.1 IGLV2-5 RP11-483K5.2 RP11-159H3.1 IGLV8-61 IGHV3-49 AC018634.9
RPS3A TSTD1 OFD1 ZNF852 CCL25 IGLV3-19 RPS23 IGLV3-25 RPSAP61 IGLV1-36 CTD-2666L21.3 RP11-465N4.2 SNRNP40 HERPUD1 MRPL39 PLAC8 EAF2 H1-1 RP11-112J1.1 NPM1P22 RP11-133K1.1 IGLV3-9 RP11-941H19.2 CH17-60O17.5 RP11-162A23.5
IGLJ2 ZNF749 RP11-85G20.1 RPSA2 RP11-179H18.5 RPL37P23 RP11-471B18.1 ZSCAN16 H4C3 RP1-102E24.1 IGLV2-11 ERH SRP9P1 IGLC3 PSMA2 SEC61B IGLV3-24 IGLV3-10 HAX1 EEF1A1P6 RIOK2 IGHV3-66 RPSAP15 VPREB3 STOML2
RP11-229M1.2 PIP5K1B RPL37AP8 IGHV1-3 RPL39P38 IGLV4-69 IGKV2-28 RPS27A IGHV5-51 TRBV15 IGLC7 HINT1 TRBV19 CHAC2 HIGD1A RPLP0 IGHV1-2 RPS12P26 SEPTIN1 NGLY1 RPL10A RPL12P12 RPS15AP12 TRBV30 COX5A
IGHV1-46 TRBV10-3 NXT1 RPS3P6 RP11-490H24.5 P2RY10 IFT25 SUMO2P1 RPSAP46 CTD-2116N17.1 ZNF670 IGHV1-58 IGLV9-49 MED20 RPL18AP16 RPL21P119 TLR7 METTL18 RP11-983G14.3 RP4-597J3.1 IGKV5-2 PUS3 EEF1DP5 RPS27 CXCR6
IGLV1-40 BOLA1 IGHV1OR15-1 RP11-294C11.4 COPS4 CTD-3105H18.5 RP11-771F20.1 CTD-2287O16.1 AC007969.4 MNAT1 SMU1 SIT1 SIVA1 EIF1AXP1 RPL18AP8 RP11-270C12.3 HNRNPA1P36 IGLV2-8 ZNF597 TRAV13-1 RPL31 SPCS1 RPS8P10 RP11-591L14.1 GALNT3
IGKV1-37 ZBTB9 RP13-824C8.2 RPL29P22 RPL23AP95 MYOT RP11-613F7.1 CH17-224D4.2 RP1-241P17.4 KTI12 IGLC6 RP11-570G20.1 GEMIN2 RP11-20O24.4 IL18R1 CD2AP RPS4XP22 SUPT3H IQCB1 MYL12A IGLV3-21 RPSAP9 ZNF132 ERLN SYCP2L
RP11-365F18.1 RP11-555K12.1 SNRPG RPSAP66 RPL7P16 RPS18P13 FCHSD2 ASF1A ZNF727 RP3-340B19.2 IRF8 RP3-455J7.3 AC074117.13 SDR16C5 RPA3 TTI2 RP11-415K20.1 RP11-366M4.1 NUP37 H3C8 EEF1B2 RBIS CTB-47B11.1 POLR1H NCR3
EIF3FP3 AC024082.4 CLECL1 RP11-91K8.2 CH17-224D4.1 WARS1P1 MRPS31P4 IGHV6-1 RPSAP19 RPLP0P7 RP13-235E23.1 MAP2K6 RPL32P29 TRBV13 SIDT1 AC079922.2 RP11-554D14.4 LSM3P3 ZNF17 COX17P1 LARGE2 RP11-220I1.4 EIF4EP2 TASL ZSWIM3
FHIP1A RP11-863K10.4 TOMM22 FIP1L1 MYL12B IGLV2-23 PSMA5 RPS15AP11 IGLJ7 U91328.2 ASTE1 RP11-24H1.1 MMADHC SAAL1 TRBV7-9 RPL32P34 ZNF805 RP11-392P7.1 IGLV1-51 IGLV2-18 NGDN RP11-812I20.2 H4C12 KICS2 SRSF7
RP11-189G24.2 UBIAD1 RPL29P11 RP11-364M6.1 AP000580.1 PDE7A IGLVI-70 ZNF581 RTRAF RP11-165N19.2 SLC38A5 C21orf91 RP11-497K15.1 UGCG RACK1 RPS12P2 RP11-587D21.1 RP4-641G12.3 NPM3 BIK AC005017.2 NHP2 RP11-255I10.1 TRAV35 RP11-459A10.1
